Organism: Homo sapiens
Source: Enrichr library Jensen DISEASES
Set type: genes associated with a disease
Resource: http://diseases.jensenlab.org/

Genes (15):
- C9 (complement C9)
- COLEC12 (collectin subfamily member 12)
- KCNQ5 (potassium voltage-gated channel subfamily Q member 5)
- IL1RAP (interleukin 1 receptor accessory protein)
- GPC4 (glypican 4)
- PCDH9 (protocadherin 9)
- SPON2 (spondin 2)
- C4BPA (complement component 4 binding protein alpha)
- GSTM5 (glutathione S-transferase mu 5)
- NRK (Nik related kinase)
- COL5A2 (collagen type V alpha 2 chain)
- IL1RAPL2 (interleukin 1 receptor accessory protein like 2)
- LZTS1 (leucine zipper tumor suppressor 1)
- TNXB (tenascin XB)
- COL3A1 (collagen type III alpha 1 chain)

Gene list: Hypermobility syndrome
